Organism: Homo sapiens
Source: ChEA3 tissue library, brain
Content: genes co-expressed with the factor in samples of this tissue

Co-expressed genes (300):
AC073143.1, OR10B1P, PPP1R2C, NAT8B, VTI1BP4, MCM3, ANKRD10, MMP20, CLDN19, AGPS-DT, RP11-158M2.6, LDHAL6CP, GON4L, RP11-537H15.4, DCLRE1C, CATSPERT, RP1-13D10.2, LL22NC03-22A12.9, OR10J1, TRAV13-1, SRSF3, KRT74, TRMT112P3, MTHFD2P5, OR7E105P,
MMP26, CYCSP35, MMS22L, RDH16, RPS17P13, SYNE2, GEMIN2P2, KPLCE, RTP2, LINC02898, ZNF286A, TPP2, RP11-453N18.1, SNRPGP10, RRM1, HMGN2, SLC22A25, RP1-76C18.1, GCSAML, CH17-39B16.2, WEE1, MDM4, AKAP13, NBPF10, LSM12,
GEMIN2, EFCAB3, TECRL, NUSAP1, SH2D6, VNN3P, ADNP, SLFN12L, CASP2, MTCYBP7, WSB1, AMD1P4, DUXAP7, ANKLE1, SLC30A2, NHSL1, NOX3, ZNF850, C6orf62, GLYATL1P2, THUMPD1, SRSF6, RANBP17, RP5-1000K24.2, DELEC1,
KIR3DX1, TCF23, NXNL2, ACSM2A, GTF2IP7, WTAP, ADH4, CNOT9, LINC02694, PPP6R3, PARP15, MZB1, FMO5, ZPBP2, CKS2, ARID2, NBPF26, REST, RP4-635E18.9, DDX5, AL365202.1, OCLN, USP3, GLYATL1, IYD,
CDC25C, ZC3H11D, MRPL35P1, ADAM3A, ZFAT, BARD1, C18orf54, RP11-153M7.3, ALPK1, GALR1, INSL6, PTPN7, AC022182.2, MTPAP, PSMB5, HMGB1, SRSF10, MCOLN3, PLCE1, H2AZ1, AP002962.1, TMPRSS11B, RP11-157K17.5, RP11-307A17.2, CTCFL,
ZNF518B, CTD-2301A4.3, PATE4, POLQ, ZNF665, NUP88, CFAP69, SLC5A1, HTRA4, MCTP2, RP1-49C23.1, CTD-2311M21.2, CREB5, EFHC1, THRAP3, TEX35, CFAP107, BRIP1, CISD1P1, TMEM154, CSNK1A1, RP11-572P18.1, SCART1, CTD-2008P7.6, RP11-484L7.2,
CENPK, FAM76A, KIF23, VEPH1, C4BPB, DMBX1, MYOM3, PHIP, CTD-2554C21.2, ANKRD20A19P, TIMM23B, DYNAP, RTKN2, TP53, NUP107, XRRA1, LRP6, HTN1, F2RL3, TOR1AIP2, USHBP1, FOSL1P1, CASP14, PTBP2, TPH2,
EPPIN, RP11-823P9.3, REXO1L1P, RP11-749H20.3, EYS, TMEM236, CHMP1B2P, NDC80, NBPF14, CKMT2, EYA3, CAPZA1, AURKA, OLA1P3, LCLAT1, SLC6A20, KCNA7, IFIT1B, ADGRE2, RAD51AP1, RAD51B, RBMX, CRACR2A, TRA2A, IGDCC4,
RP11-386I23.1, RP11-286N22.8, NCMAP, IQCF3, SRGAP2C, ZGRF1, FANCI, G6PC1, RAD52, C1orf56, AASS, DNAJB7, TRIM59, TIGD1, HMGB2, SAR1A, HTN3, TOB1, ASPM, RP3-363L9.1, FYB2, IAH1, LRRC74B, OR7D2, TIA1,
MOCOS, ANP32E, LBR, THOC2, CABP4, BRCA1, CKAP2L, SUMO2P16, RP11-568K15.1, TLK1, ORC4, SNX5, CTD-2643K12.1, RBM4B, PRC1, DPH6, FAM227A, BUB1, HCAR1, TMEM33, ATRX, SORBS2, PDE6A, TRAPPC3L, SF3B1,
RP11-551L14.4, SACK1F, MIDEAS, CYP1A2, MCOLN2, PRRG4, CYP4F60P, FAM111A, DUX4L18, ERVW-1, TNFRSF9, NUDT19, SLC34A2, PPP1CB, TRIM26, NASP, SET, ESCO2, LY9, RP11-44F14.1, HELLS, AC004076.7, FANCD2, CYSLTR2, AEBP2,
FCRLA, RP11-203I2.2, MORF4L1, UBA6, MSH6, FAM161A, SEC14L6, TMEM209, FBXO48, N4BP2, RP11-229P13.2, RP11-532F6.2, PAN3, TOGARAM2, GIPR, DLEU1, BRCA2, UGT2A1, NUP160, LRRIQ1, EIF4E, CENPF, CTA-331F8.1, CTC-359D24.3, SARNP

Transcription factor: RFX2 (regulatory factor X2)
